TG(18:2(9Z,12Z)/18:2(9Z,12Z)/22:4(7Z,10Z,13Z,16Z))[iso3]
Homo sapiens, Harmonizome dataset HMDB Metabolites of Enzymes

Link: http://www.hmdb.ca/metabolites/HMDB10494
Set type: metabolite
Association: protein-metabolite associations by manual literature curation
Measurement: association by literature curation

Genes (26):
APOC2 CEL CES1 DGAT1 DGAT2 GPAT3 LIPC LIPE LIPF LIPG LPL MGLL MOGAT1 MOGAT2 MOGAT3 MTTP P4HB PLB1 PLIN4 PNLIP PNLIPRP1 PNLIPRP2 PNLIPRP3 PNPLA2 PNPLA3
PNPLA4
